Set: RPL5
Species: Saccharomyces cerevisiae
Database: Enrichr library PPI Hub Proteins
Set type: proteins that physically interact with the named protein or belong to its complex
Resource: http://amp.pharm.mssm.edu/X2K

Genes (206):
NSA1, DOA4, MIS1, ARP7, MYO4, RPL11, MFT1, DBP6, ZUO1, IPO7, EXP6, SER2, OLE1, KPNB1, ABP140, PUF6, BCH1, MAP3K14, SEC16, GABARAPL1, NMD2, BEM1, CDC16, RB, NEDD8,
UBP14, AMFR, GCD14, RPL18A, MOT1, ARX1, IPO13, IFA38, NOP7, RPS23, LK6, HSP90AB1, HARS, NOG2, UTP15, PIC2, GSP2, FUN19, FMR1, RPF1, SYS1, MAP1LC3A, SSB1, PXL1, TYS1,
FPR4, TIF4631, GPT2, AHA1, NOP2, RANBP5, PHO4, YWHAZ, YME2, PWP1, NCL1, SEC31, SDA1, VEIL, SLC2A4, TNPO1, DLD1, DBP8, CSNK2A1, UBP1, MSS116, RRS1, DCC, NVL, SSF2,
YOR1, SKT5, MEC1, UBP3, SSB2, SEC23, CYCG, GABARAP, EGD2, NSR1, NAM9, MRPL22, NOT3, ADH1, HTB1, SFB2, KERMIT, PHR1, RPL5, RRP1B, YWHAB, PRP43, FD59A, HTA2, RPA12,
GLT1, TP53, LSM2, CHS5, CBF5, PDR15, CG15752, PPM1D, RBG2, AOS1, SSK1, NIP7, ISW1, NMD3, CSNK2B, ARD1, PRS3, BUD14, MAK5, BRX1, HMG2, SQT1, OST1, PUS1, SLX9,
IPI1, INO80, RASSF8, NOC2, HHF1, BFR1, APA1, RPF2, MAK21, PDCD4, NOP4, NHP2, TNIP1, MYO5, ILV2, ARO1, MET7, EAF3, ACS2, ERD2, RPL23, NACP60E, SMC3, REB1, NOG1,
NAB3, GND1, SCP160, EF2B, RSA3, EIF5A, GABARAPL2, SBP1, SAW1, RPL23A, FAP1, SET2, AKL1, NOP13, NUG1, ARA2, BUD20, NOI, LOC1, ECM1, SSZ1, TIF6, BET3, SUR2, YTM1,
LSG1, MSN2, KRI1, RPS19A, CDC55, SPB4, RRP12, CG11097, CDC33, GRP, IMD3, SNF6, RRP5, SLGA, DED81, SKI3, TAF1, RIX1, UTP23, NOP58, CIC1, IXR1, CGR1, ERP2, KAP104,
MRD1, ESF1, ILV3, JJJ1, NPR1, IPO5
